Phenotype: intervertebral disk hypoplasia
Species: Mus musculus
Database: Mouse Genome Informatics, Mammalian Phenotype annotations of single-gene genotypes
Description: decrease in the number of normal cells in normal arrangement in the intervertebral disk, typically resulting in decreased size
Identifier: MP:0004681
Synonyms: hypoplastic intervertebral disk; intervertebral disc hypoplasia
Parent terms: is a small intervertebral disk

Genes whose perturbation gives this phenotype (1):
- Zeb1 (zinc finger E-box binding homeobox 1): Zeb1<tm2Yhi>/Zeb1<tm2Yhi> PMID:9389660
